GO term: protein import into peroxisome matrix
Species: Candida tropicalis MYA-3404
Database: Gene Ontology annotations
Description: The import of proteins into the peroxisomal matrix. A peroxisome targeting signal (PTS) binds to a soluble receptor protein in the cytosol, and the resulting complex then binds to a receptor protein in the peroxisome membrane and is imported. The cargo protein is then released into the peroxisome matrix.
Identifier: GO:0016558
Synonyms: peroxisome matrix protein import; protein transport to peroxisome matrix
Parent terms: is a peroxisomal membrane transport; is a protein transmembrane import into intracellular organelle; is a protein localization to peroxisome; is a establishment of protein localization to peroxisome
Child terms with annotated genes: protein import into peroxisome matrix, docking (1)
Aspect: biological process
Evidence codes: IEA electronic annotation

Genes annotated directly: acts upstream of or within, IEA (7):
- PEX13 (peroxin)
- CTRG_00008 (ubiquitin-protein ligase peroxin 10)
- PEX7 (Pex7p)
- CTRG_05804 (uncharacterized protein)
- PEX1 (AAA family ATPase peroxin 1)
- PEX14 (Pex14p)
- PEX5 (Pex5p)
